Organism: Xenopus tropicalis
Source: Gene Ontology annotations
Aspect: molecular function
Evidence codes: IBA biological aspect of ancestor; ISS sequence or structural similarity

Genes annotated directly (1):
- slc25a42 (solute carrier family 25 member 42): enables, ISS; IBA

Genes annotated directly: enables, IBA (7):
- slc25a16 (solute carrier family 25 member 16)
- slc25a19 (solute carrier family 25 (mitochondrial thiamine pyrophosphate carrier), member 19)
- slc25a24 (solute carrier family 25 member 24)
- slc25a17 (solute carrier family 25 member 17)
- slc25a23 (solute carrier family 25 member 23)
- slc25a25 (solute carrier family 25 member 25)
- slc25a43 (solute carrier family 25 member 43)

Further genes annotated to more specific terms (2):
slc25a4, slc25a5

GO term: ATP transmembrane transporter activity
Enables the transfer of ATP, adenosine triphosphate, from one side of a membrane to the other.
Identifier: GO:0005347
Parent terms: is a adenine nucleotide transmembrane transporter activity; is a purine ribonucleotide transmembrane transporter activity
Child terms with annotated genes: ATP:ADP antiporter activity (2); ATP:phosphate antiporter activity (1)
